Organism: Homo sapiens
Source: Harmonizome dataset GeneRIF Biological Term Annotations
Set type: biological term
Association: gene-biological term associations from literature-supported statements describing functions of genes
Measurement: association by literature curation

Genes (375):
ABCA1, ABCA3, ABCD1, ABCG2, ADAMTS10, ADAMTS13, ADAR, ADARB1, ADRA1A, ADRB1, AFF2, AFF3, AFF4, AGT, AKT1, ANK3, ANKRD13C, ANXA2, APLN, APOA1, APOA4, APOC3, APOE, APP, AQP1,
ARF1, ARF6, ARL13B, ARRB1, ATG13, ATG9A, ATP13A2, ATP6AP2, BACE1, BCAP31, BCL2, BLOC1S1, BLOC1S2, BLOC1S6, BMP2, BMS1, BOLA3, BRCA1, BUD23, BYSL, C9orf72, CANX, CASP2, CASP3, CASR,
CAV1, CBS, CCND1, CDH1, CDKN2A, CENPW, CEP164, CERK, CFAP221, CFTR, CHCHD4, CHD7, CHGA, CIAO3, CLU, COIL, COMT, CP, CPAP, CREB1, CRTC1, CRTC2, CRTC3, CTDNEP1, CTH,
CTNNB1, CYFIP1, CYFIP2, DCTN2, DDX21, DERL1, DGCR8, DHTKD1, DHX33, DHX35, DICER1, DKC1, DLST, DNAJC5, DRD4, DROSHA, DTNBP1, DYRK1A, E2F1, EBNA1BP2, EIF4EBP1, EIF4EBP2, EIF5A, EIF6, EMG1,
ERN1, ERP29, ESR1, ESRRA, FASN, FBN1, FDX2, FDXR, FGF3, FLCN, FOS, FOSL1, FRG1, FUS, FXN, GABARAPL2, GABRB2, GABRG2, GEMIN5, GJB2, GJB3, GLRA1, GNL3, GP9, GPM6B,
GPR143, GPR15, GRIA1, GRK2, GSK3B, H4C1, HDGF, HGS, HIF1A, HK3, HMOX1, HNRNPL, HPS1, HPS3, HPS4, HTR2C, IBA57, IDE, ILF3, ISCA1, ISCA2, ISG20L2, ITGA2B, ITGB3, KCNE1,
KCNE2, KCNH2, KHSRP, KISS1, LAS1L, LCAT, LCMT1, LETM1, LGALS3, LIN28A, LMNB1, LPCAT2, LYAR, LYRM4, MALSU1, MAP2K1, MAP2K2, MAP3K5, MAPK8, MATN4, MBNL1, MBTPS1, MCOLN1, MDM2, MET,
MICALL1, MIR122, MIR125A, MIR145, MIR155, MIR15A, MIR16-1, MIR18A, MIR21, MIR27A, MIR27B, MIR519C, MORN2, MPV17L2, MT-TL1, MTOR, MTTP, MTX1, MTX2, MXD1, MYC, MYL2, MYLK, NAPA, NDUFA12,
NDUFA3, NDUFA5, NEWENTRY, NFE2, NFE2L2, NOA1, NOC2L, NOL11, NOP16, NOS1, NPM1, NPSR1, NR1H3, NRF1, NSA2, NUCLEOLIN, NVL, PABPN1, PACSIN2, PARK7, PARP1, PDCD6IP, PDCL3, PELP1, PES1,
PET100, PEX1, PEX10, PEX11B, PEX12, PEX13, PEX14, PEX16, PEX19, PEX2, PEX26, PEX3, PEX6, PHB1, PHB2, PIWIL1, PLA2G4A, PLD2, PLVAP, POLG, PPARD, PPARG, PPARGC1A, PPARGC1B, PPIB,
PPME1, PPP2CA, PPRC1, PRKACA, PRKN, PRMT5, PRMT7, PRND, PRNP, PTEN, PTGS2, PTK2B, PTPA, RAB10, RAB11A, RAB1A, RAB27A, RAB32, RAB38, RAB40C, RAB43, RAB5A, RAB7A, RAB9A, RAC1,
RB1CC1, RBM8A, REN, RILP, RIOX1, RIOX2, RNH1, ROCK1, RPF2, RPL11, RPL29, RPL30, RPL5, RPS10, RPS19, RPS2, RPS6, RPS9, RRBP1, RUNX1, SAMM50, SBDS, SCAMP3, SCO2, SDCBP,
SELENOH, SENP3, SF3B2, SF3B4, SH3GLB1, SH3RF1, SHARPIN, SHH, SIRT1, SIRT3, SIRT7, SLC12A3, SLC25A39, SLC25A4, SLC3A1, SLC9A6, SMN1, SNCA, SNIP1, SNTA1, SNX12, SNX3, SNX6, SPECC1, SPTBN1,
SREBF1, SREBF2, SSB, STAT1, STAT3, STIL, STRAP, SURF1, SYP, TARBP2, TARDBP, TCOF1, TDP2, TENT2, TERC, TERT, TEX10, TFAM, TFAP2A, TFB1M, TFB2M, TFEB, TGFB1, THG1L, TIPRL,
TK2, TMEM70, TP53, TUBGCP6, TUT4, TUT7, UCP1, UFM1, ULK1, UPF1, UQCC1, UQCC2, VAMP2, VCP, VIPAS39, VMP1, VPS33B, WDR18, XPO5, YME1L1, YWHAB, ZC3H12A, ZFP36, ZPBP, ZPBP2

Gene set: biogenesis
